box H/ACA snoRNP assembly
Caenorhabditis elegans, Gene Ontology annotations

The aggregation, arrangement and bonding together of proteins and a box H/ACA snoRNA to form a box H/ACA small nucleolar ribonucleoprotein (snoRNP) complex.

Identifier: GO:0000493
Synonyms: box H/ACA small nucleolar ribonucleoprotein complex assembly
Parent terms: is a small nucleolar ribonucleoprotein complex assembly
Aspect: biological process
Evidence codes: IBA biological aspect of ancestor; IEA electronic annotation

Genes annotated directly (2):
- F25H8.2 (H/ACA ribonucleoprotein complex non-core subunit NAF1): involved in, IEA; IBA
- shq-1 (Protein SHQ1 homolog): involved in, IEA; IBA
